Elliptocytosis
Homo sapiens, Human Protein Atlas

Genes (8):
- ACSL4 (acyl-CoA synthetase long chain family member 4)
- AMMECR1 (AMMECR nuclear protein 1)
- ANK1 (ankyrin 1)
- EPB41 (erythrocyte membrane protein band 4.1)
- KCNE5 (potassium voltage-gated channel subfamily E regulatory subunit 5)
- SLC4A1 (solute carrier family 4 member 1 (Diego blood group))
- SPTA1 (spectrin alpha, erythrocytic 1)
- SPTB (spectrin beta, erythrocytic)
